Relations of Homo sapiens DTWD2 in curated interaction databases, through Pathway Commons

DTWD2 interacts with APEX1 (BioGRID) [PMID 28986522]; ATP1A3 (BioGRID) [PMID 33961781]; CCNF (BioGRID) [PMID 36114006]; CELSR2 (IntAct/BioGRID) [PMID 26186194, 28514442, 33961781]; CLEC16A (BioGRID) [PMID 36538041]; DNAJA2 (BioGRID) [PMID 33961781]; EGLN3 (BioGRID) [PMID 26972000]; ERBB2 (IntAct/BioGRID) [PMID 26186194, 28514442, 33961781]; FAT3 (BioGRID) [PMID 26186194]; FREM2 (BioGRID) [PMID 26186194]; GRWD1 (BioGRID) [PMID 29991511]; MAD2L2 (IntAct/BioGRID) [PMID 29656893]; METTL13 (BioGRID) [PMID 33961781]; MFAP3 (IntAct/BioGRID) [PMID 26186194, 28514442, 33961781]; NOCT (IntAct/BioGRID) [PMID 28514442]; PC (BioGRID) [PMID 26186194]; PCDH7 (BioGRID) [PMID 26186194]; PEX1 (BioGRID) [PMID 26186194]; POLE (BioGRID) [PMID 26186194]; PRPS1 (BioGRID) [PMID 33961781]; RC3H1 (BioGRID) [PMID 30209976]; TRIM23 (BioGRID) [PMID 35844135]; TUBB (BioGRID) [PMID 33961781]; TUBB1 (BioGRID) [PMID 33961781]; TUBB8 (BioGRID) [PMID 26186194, 33961781].
DTWD2 interacts with ZNG1A (IntAct/BioGRID) [PMID 26186194, 28514442, 33961781]; ZNG1F (BioGRID) [PMID 33961781].